Organism: Escherichia coli K-12
Source: Gene Ontology annotations
Aspect: biological process
Evidence codes: IBA biological aspect of ancestor; IEA electronic annotation; IMP mutant phenotype; NAS non-traceable author statement

Genes annotated directly (5):
- hcaD: acts upstream of or within, IMP PMID:3531186 | involved in, NAS PMID:9603882; IEA
- hcaF: acts upstream of or within, IMP PMID:3531186; IMP PMID:6345502 | involved in, NAS PMID:9603882; IEA; IBA
- hcaC: acts upstream of or within, IMP PMID:3531186 | involved in, NAS PMID:9603882; IEA
- hcaE: acts upstream of or within, IMP PMID:3531186; IMP PMID:6345502 | involved in, NAS PMID:9603882; IEA
- hcaB (2,3-dihydroxy-2,3-dihydrophenylpropionate dehydrogenase): acts upstream of or within, IMP PMID:3531186 | involved in, IEA

Genes annotated directly: involved in, IEA (6):
- mhpC (2-hydroxy-6-ketonona-2,4-dienedioate hydrolase)
- mhpF (acetaldehyde dehydrogenase (acetylating) MhpF)
- mhpB (3-carboxyethylcatechol 2,3-dioxygenase)
- mhpA (3-(3-hydroxyphenyl)propanoate hydroxylase)
- mhpE (4-hydroxy-2-oxovalerate aldolase)
- mhpD (2-hydroxypentadienoate hydratase)

Complexes and other annotated entities (1):
- 3-phenylpropionate/cinnamic acid dioxygenase: involved in, NAS PMID:9603882

GO term: 3-phenylpropionate catabolic process
The chemical reactions and pathways resulting in the breakdown of 3-phenylpropionate, the anion of phenylpropanoic acid.
Identifier: GO:0019380
Synonyms: 3-phenylpropionate breakdown; 3-phenylpropionate catabolism; 3-phenylpropionate degradation
Parent terms: is a xenobiotic catabolic process; is a benzene-containing compound metabolic process; is a monocarboxylic acid catabolic process
